Organism: Homo sapiens
Source: GeneSigDB
Tissue: Leukemia
Study organism: Human
Platform: affy_HG-U95Av2
Source paper: PMID 15459216, TableA2e1

Genes (35):
- AFF3 (ALF transcription elongation factor 3)
- ARHGAP1 (Rho GTPase activating protein 1)
- ARID3A (AT-rich interaction domain 3A)
- CA5B (carbonic anhydrase 5B)
- CAPG (capping actin protein, gelsolin like)
- CEACAM1 (CEA cell adhesion molecule 1)
- CRYBG1 (crystallin beta-gamma domain containing 1)
- EXOSC10 (exosome component 10)
- GTF2E2 (general transcription factor IIE subunit 2)
- H1-2 (H1.2 linker histone, cluster member)
- H2AC11 (H2A clustered histone 11)
- H2AC15 (H2A clustered histone 15)
- H2AC16 (H2A clustered histone 16)
- H2AC6 (H2A clustered histone 6)
- H2BC10 (H2B clustered histone 10)
- H2BC11 (H2B clustered histone 11)
- H2BC12 (H2B clustered histone 12)
- H2BC13 (H2B clustered histone 13)
- H2BC14 (H2B clustered histone 14)
- H2BC15 (H2B clustered histone 15)
- H2BC21 (H2B clustered histone 21)
- H2BC4 (H2B clustered histone 4)
- H2BC5 (H2B clustered histone 5)
- H2BC6 (H2B clustered histone 6)
- MAP3K7 (mitogen-activated protein kinase kinase kinase 7)
- MDN1 (midasin AAA ATPase 1)
- NUP98 (nucleoporin 98 and 96 precursor)
- PRKAB1 (protein kinase AMP-activated non-catalytic subunit beta 1)
- RAP1GDS1 (Rap1 GTPase-GDP dissociation stimulator 1)
- RNGTT (RNA guanylyltransferase and 5'-phosphatase)
- RPS6KA2 (ribosomal protein S6 kinase A2)
- SEC63 (SEC63 protein translocation regulator)
- SEPTIN8 (septin 8)
- SNX3 (sorting nexin 3)
- UFL1 (UFM1 specific ligase 1)

Signature: Leukemia_Haslinger04_36genes
Table A2e. Genes differentially expressed in B-Cell Chronic Lymphocitic Leukemia Subgroups: -6q21
